Organism: Homo sapiens
Source: ChEA3, ARCHS4 co-expression library
Content: the 300 genes whose expression follows the factor's most closely across public RNA-seq samples

Co-expressed genes (300):
FTLP12, MTND4LP11, OR2E1P, HMGN1P12, MRM3P2, ZSCAN12P1, RPS29P24, PPEF1, WNT8A, ZNF763, MARK2P4, SYBU, MARK2P8, PATJ, DYNAP, DIP2C-AS1, OR5AL1, IL36G, RPL32P26, TRAV11, KMO, CCRL2, TMEM61, PRELID2P1, RPL31P47,
CSK, EPPIN, MIX23P3, MT1JP, CSNK1G2, RPF2P1, TNFAIP6, SCG5, FDPSP3, ME3, PCNPP3, MAP3K13, PBX2, CCL3L1, CRYBA2, SEPTIN9, LGALS13, NRIP3, TCP11X1, GRK2, ATXN7L3, GNAI2, CCL3L3, MYH13, SFR1,
NSMAF, PPP1R9B, RPL7P19, PPP6R1, GSTO2, CXCL8, IQUB, MYO9B, AMN1, ABHD17A, CATIP, SLC7A8, DEPDC1B, TLN1, GRK6, P4HTM, FTLP3, SUN2, ICA1, THAP2, TUBGCP5, GNB1, ZSCAN30, U2AF2, SH3BP1,
HEPACAM2, WIPF1, SBNO2, PLK2, OR8U3, TMEM259, TLE5, SERPINB2, TTC32, DCAF15, OGFR, PFN1, PPP1R18, TRIM16L, EFHD2, DPY19L2, CTDNEP1, RAPGEF1, CXCL3, XPO6, PPP1R12C, CYB5R2, SAR1B, ARHGEF18, DNAJB9,
ENPP5, PTGES3L, RPS27P16, KLF10, EFCAB10, ARHGEF1, RPAP1, ANXA6, PRKCSH, PATE4, MIX23P1, FOS, ARAP1, YIPF6, CORO1A, FRG1HP, MINK1, SLC30A8, ZNF785, SF1, EFHC1, KLF13, UPF1, HNRNPL, ARHGAP45,
GNB2, CUZD1, PTPN3, VASP, DAZAP1, G6PC2, CNN2, ISY1-RAB43, ARRB2, SLC22A1, ARHGDIA, SDK1, FMNL1, GATAD2A, RPL5P27, H3C1, FGGY, LSP1, AKR1B15, SKI, SDCCAG8, IL7, CIC, DNAJB1, BAG6,
H1-12P, LDAF1, PTGR2, PLCG1, PRKACA, GMIP, APOL4, TMC2, ARHGEF38, EFCAB6, NPHP1, CYBA, LRIG2, NAA20, ZYX, ZNF667, ZDHHC15, RAB5C, PRRC2A, ARHGAP30, MTHFD2L, IL18, HNRNPUL1, CHMP4B, ITGB2,
STRN4, SBF1, SCGN, AKT1, HNRNPUL2, OTUD6A, INO80C, ARHGEF2, CCDC148, ZBTB7B, TATDN2, CEP126, TGFB1, NXNL2, ATP6V0B, NEUROD1, MTA2, ABCC8, OR51M1, PACS1, EFCAB5, PCBP1, CCDC122, PCNX3, IMPDH1,
DNAJC5, EGFEM1P, NELFB, MARK2, PKN1, KCNK16, SDF4, NADK, CFC1, WFDC11, SNRNP70, SF3A1, FBRS, EPS15P1, MAZ, PRPF19, REXO1, WDR1, SH3BP5L, PEX3, LASP1, MOGS, WAS, INPPL1, SLC7A14,
SMIM24, CHRM5, GVQW1, NUP42, ZDHHC18, CCAR2, ELAPOR1, GPSM3, DNAAF19, DNM2, GIGYF1, FFAR1, NEURL4, TCIRG1, ELF4, MSN, RRN3P1, P2RX4, UBA52, CHN2, GSK3A, CFL1, SLC30A2, SPDYE3, CNTN4,
RAB35, CTDSP1, TEX9, NACC1, WDTC1, TVP23B, CAPN15, SF3A2, KIAA2012, AACSP1, RGPD5, PIK3CD, IQSEC1, PITPNM1, ACIN1, SPDYE11, CCDC30, TUSC3, FUT1, PNPLA6, AFMID, GSTM3P1, B3GNT5, TTR, UBALD2,
CLCN7, LENG8, TTC39A, SART1, UNC80, OR2AL1P, ZNF865, KRTAP5-9, TPH2, FBRSL1, SACK1F, ADA, FAM47E, TAOK2, PAGE2, RASSF3, DEFB122, IGFL4, SH3KBP1, EEF2, MTA1, ATP6V0C, RNF44, ADD1, ANAPC2

Transcription factor: ZSCAN31 (zinc finger and SCAN domain containing 31)
